Organism: Mus musculus
Source: Alliance of Genome Resources disease annotations
Evidence codes: IEA electronic annotation; TAS traceable author statement

Associated genes (1):
- Tcap (titin-cap): implicated, TAS (Tcap<tm1Mkc>) PMID:20233748 | implicated via orthology, IEA based on TCAP (Hsa)

Disease: autosomal recessive limb-girdle muscular dystrophy type 2G
An autosomal recessive limb-girdle muscular dystrophy that has material basis in mutation in the gene encoding telethonin (TCAP).
Identifier: DOID:0110281
Synonyms: LGMD2G; limb-girdle muscular dystrophy due to telethonin deficiency; muscular dystrophy, limb-girdle, type 2G
Parent terms: is a autosomal recessive limb-girdle muscular dystrophy
